Organism: Homo sapiens
Source: Enrichr library Rummagene transcription factors
Set type: gene sets mined from supplementary tables of open-access papers
Resource: https://rummagene.com/

Genes (116):
LAMP3, ARSA, ANXA9, ATP6V0D2, GNPTG, PIP4P1, SLC38A6, TPP1, GABARAP, TSPAN1, CLN3, ATP6V1C1, CREG1, SIAE, CTSS, GLB1, OSTM1, CTSH, ATP6V0E1, VPS8, NPC1, NAGPA, MCOLN1, GPR137B, IDUA,
TGM2, SGSH, CTSL, M6PR, WDR19, PSAP, ASAH1, MVP, HPS1, CTSD, ARHGAP12, NEU1, GLA, SMPD1, ATP6V1D, EPB41, SCPEP1, NPC2, SQSTM1, GM2A, RRAGC, CTSV, HPSE, CHN2, TMEM9,
RAB7A, CLCN7, CTSB, DAPK1, GPNMB, SLC36A1, ATP6V1G1, GK5, CTH, ANK2, ATP6V0C, LITAF, FBXO32, CD63, HRK, SULT1C2, CPVL, CTSA, LAMP2, IL17RD, VPS18, GBA1, ATP6AP1, ATG9B, PPM1H,
BCL2, UVRAG, FNIP2, SLC17A5, AMDHD2, LIPA, ATP6V0D1, EPAS1, BAD, MLPH, PPT1, DNASE2, ATP6V1H, ATG4A, FUCA1, GLMP, NAGLU, MANBA, GABARAPL2, MPO, STK33, ATP6V1B2, TMEM192, VPS33A, ARSG,
APP, CD68, ATP6V0A1, VPS11, CTNS, ATG4D, HPS5, IFI30, ATP6V1E1, CPEB1, ATP6V0B, HEXB, FAS, LGMN, ESRRG, EPDR1

Gene set: PMC7899648-elife-61630-supp2.xlsx-Blad1-Subset Of TFE3 Targets Upregulated In FLCNNEG RPTEC Cluster 3 Boxed Yellow In Figure 3A TFE3
Study: PMC7899648
